# ZNF48 (zinc finger protein 48)

Organism: Homo sapiens
Source: ChEA3 tissue library, brain
Content: genes co-expressed with the factor in samples of this tissue

Co-expressed genes (300):
RPS26, RPL22, RPSA, RPL6, OR10G8, ANHX, RPS2, RPL11, RPS17, RPL32, CTB-63M22.1, RPS13, RPL10A, ZNF90, RPL13, RPS16, CTD-2012B7.1, RPLP2, RPL18, RPL24, YBX1, RP11-36C20.1, NOP53, RPS20, YIPF2,
RP11-621K7.1, H3-3A, RPS29, NACA, SMARCD1, EIF4A1, RPL36, RCOR2, RPS6, C2orf69P2, CENPV, RPL30, RPL38, IGDCC3, AC006386.1, AC012005.1, RPL7A, RPS21, GAPDHP42, BTF3, IGF2BP1, RPL14, RP11-452G18.2, RPS23, FAM110A,
RPS8, RPL17, UBE2I, RPS10, MARCKSL1, CD24, RANBP1, FAU, RPL28, RPL37, LSM4, RP11-864N7.2, RPL35A, RPL35, LRRC75A, PHB2, PCBP2, RPL4, AC010970.2, ODC1, AC090498.1, RPS5, RPL12, RAD9A, FBL,
HNRNPM, RP11-234N17.1, COX5A, RPL12P38, RPL31, DGAT1, EIF3F, ATP5F1AP2, TMA7, CFL1, NR2F2, RALY, RPL23, AC107983.4, SNRPF, RPL19, ANP32B, RPL27, SLC25A6, LAPTM4B, RPS7, RPL36AL, AC016739.2, SMARCA4, LIMD2,
RPS4XP22, HINT1, GATC, HTRA2, RPS12, UBA52, C1QBP, RACK1, RPL23AP17, TRGV9, LOC102724594, MACROH2A2, ATP5MG, RPL10, JPT1, RBM3, LMNB1, RPL17-C18orf32, RPL13A, COTL1, CARHSP1, SEC61B, SNRPA, RPLP0P2, RP11-302I18.1,
AC000089.3, AC018738.2, NDUFS6, MRPL11, RPS28, EEF1B2, HNRNPAB, SERF2, NDUFC2-KCTD14, RP3-476K8.4, SRSF9, TYMS, FUS, RPL23A, RPS12P5, RPS27, RPS24, PTBP1, NACA2, FGFBP3, DEGS2, RPL5P34, NR2F1, PABPN1, ATP5F1E,
RPL41, RPS25, PIGL, RPS19, PCBP1, TCF3, PRMT1, TRIR, ANKRD19P, METRN, GADD45GIP1, SELENOH, RPL26, NACAP5, COX7C, MSI1, SERBP1, RPL5P29, RPL27A, MCRIP1, SLC25A3, STAB1, MEX3A, RP11-314A20.1, CBX1,
NME2, CHCHD1, RAN, RPS4X, BRI3, RP11-11A9.1, SNRPFP4, EIF5AL1, UQCRH, KHDRBS1, SNRPD1, PHYKPL, RP6-14C6.3, AC073850.6, CCNK, HMGN1, RP11-349G13.2, OR51A9P, MTND4P28, TRBV23OR9-2, RP4-765C7.2, TRDJ3, RP11-234P3.2, DEFB133, NACA4P,
TRBV24OR9-2, OR7L1P, TRBV6-6, PDAP1, RPS18, UBE2S, TKT, RP11-449D8.3, RP11-170L3.2, OR5G3, LOC401913, KRTAP9-9, RPS9, RP11-395I6.1, PABPC1, TRDJ4, TIMM8B, RPS17P17, RP11-91I11.1, RP11-160C18.4, RP4-801G22.2, EEF1A1P40, RP11-397K18.1, RP11-11A9.2, OR5AQ1P,
FCF1P9, MTND5P34, TOMM22P2, RPL23AP76, TRBV22OR9-2, SDHCP1, LL22NC03-30E12.13, IRX2, MRPS35P2, SLC25A1P2, RP11-121C1.1, TRAJ51, TRAJ56, TRAJ29, OR6C73P, RP11-554D15.2, RP6-29D12.2, LA16C-2F2.5, RP11-478L17.1, RP11-575M4.1, SSX19P, IGLV3-29, RP11-284L19.1, MED15P4, AC027124.3,
TRBV25OR9-2, PRYP4, RP11-576N17.2, CSTP2, RP11-639F1.1, RANP9, RP11-480G7.3, DUSP21, RP11-338I24.1, RP5-824H1.1, RP11-168P6.2, OR5BQ1P, RP11-432M8.20, CYCSP30, RP11-1113L8.7, RP11-421B23.2, MTCYBP9, OR10U1P, RP11-374I15.1, RP11-393K12.4, RPL36P1, CTC-461H2.2, IGFL1P2, RP11-507A3.1, RP1-139G21.4,
RPL36A-HNRNPH2, RP11-464I4.1, RP11-228O6.2, CYP2A7P1, TRAJ50, AC006328.9, RPL37A, TRAJ53, RP1-138A5.2, KRTAP10-12, SMCO4P1, CHEK2P5, RP11-406A20.5, RP11-44I10.5, TRAV31, RP11-541H12.1, TRAJ27, RP11-448N11.1, CYP46A4P, RP11-723C11.2, RP11-324E6.4, AL353997.11, RP1-200G19.1, BORCS8P1, RP11-182J1.11
